Organism: Mus musculus
Source: Mouse Genome Informatics, Mammalian Phenotype annotations of single-gene genotypes

Genes whose perturbation gives this phenotype (1):
- Hoxa13 (homeobox A13): Hoxa13<Hd>/Hoxa13<+> PMID:17222543

Phenotype: absent hallux
absence of the first or primary digit of the foot
Identifier: MP:0009001
Synonyms: absent big toe; absent large toe
Parent terms: is a adactyly; is a abnormal hallux morphology; is a hindlimb oligodactyly
